Organism: Homo sapiens
Source: MSigDB 2026.2.Hs, GO biological process

Members (22):
DGKQ, LHB, CYP11B1, STAR, CACNA1H, BMP2, CYP11A1, CYP11B2, FSHB, EGR1, HSD3B1, CLCN2, BMP6, AKR1B1, DAB2, ADM, BMP5, DKK3, SCP2, WNT4, REST, TSPO

Gene set: GOBP_C21_STEROID_HORMONE_BIOSYNTHETIC_PROCESS
C21-steroid hormone biosynthetic process
Exact source: GO:0006700
